Organism: Homo sapiens
Source: CellMarker 2.0
Tissue: Lymph
Condition: normal

Marker genes (4):
- DIPK1C (divergent protein kinase domain 1C): experiment (PMID 31749151)
- MTX2 (metaxin 2): experiment (PMID 31749151)
- TNFRSF1A (TNF receptor superfamily member 1A): reported as TNFR1; experiment (PMID 31749151)
- TSPAN7 (tetraspanin 7): experiment (PMID 31749151)

Cell type: Cancer cell, Lymph
Cell Ontology: CL:0001064
Papers: Biomarker profile for prediction of response to SMAC mimetic monotherapy in pediatric precursor B-cell acute lymphoblastic leukemia. International journal of cancer 2019 (PMID 31749151)
